GDP-Man:Man(2)GlcNAc(2)-PP-Dol alpha-1,6-mannosyltransferase activity
Aspergillus nidulans FGSC A4, Gene Ontology annotations

Catalysis of the reaction: an alpha-D-Man-(1->3)-beta-D-Man-(1->4)-beta-D-GlcNAc-(1->4)-alpha-D-GlcNAc-diphospho-di-trans,poly-cis-dolichol + GDP-alpha-D-mannose = an alpha-D-Man-(1->3)-[alpha-D-Man-(1->6)]-beta-D-Man-(1->4)-beta-D-GlcNAc-(1->4)-alpha-D-GlcNAc-diphospho-di-trans,poly-cis-dolichol + GDP + H+.

Identifier: GO:0102704
Parent terms: is a alpha-1,6-mannosyltransferase activity; is a GlcNAc(2)-PP-Dol mannosyltransferase activity
Aspect: molecular function
Evidence codes: IEA electronic annotation

Genes annotated directly (1):
- ANIA_06874 (GDP-Man:Man(1)GlcNAc(2)-PP-dolichol alpha-1,3-mannosyltransferase): enables, IEA
